microRNA set: signal peptide processing (GO:0006465)
Species: Homo sapiens
Database: miEAA, GO Annotations indirect mature

microRNAs (351):
hsa-let-7b-5p, hsa-let-7e-5p, hsa-miR-1-3p, hsa-miR-103a-2-5p, hsa-miR-103a-3p, hsa-miR-106a-3p, hsa-miR-106a-5p, hsa-miR-106b-5p, hsa-miR-107, hsa-miR-10a-5p, hsa-miR-10b-5p, hsa-miR-1193, hsa-miR-122-5p, hsa-miR-1228-3p, hsa-miR-122b-5p, hsa-miR-1233-5p, hsa-miR-1234-3p, hsa-miR-1238-5p, hsa-miR-124-3p, hsa-miR-1247-3p, hsa-miR-1273h-5p, hsa-miR-1276, hsa-miR-1277-5p, hsa-miR-1285-3p, hsa-miR-129-5p,
hsa-miR-1290, hsa-miR-1292-3p, hsa-miR-1301-3p, hsa-miR-1303, hsa-miR-1304-3p, hsa-miR-137-3p, hsa-miR-140-3p, hsa-miR-140-5p, hsa-miR-142-3p, hsa-miR-145-5p, hsa-miR-146a-3p, hsa-miR-148a-3p, hsa-miR-148b-3p, hsa-miR-149-3p, hsa-miR-149-5p, hsa-miR-150-5p, hsa-miR-152-3p, hsa-miR-1537-3p, hsa-miR-155-5p, hsa-miR-15a-3p, hsa-miR-15a-5p, hsa-miR-15b-5p, hsa-miR-16-5p, hsa-miR-17-5p, hsa-miR-181b-2-3p,
hsa-miR-181b-3p, hsa-miR-18a-3p, hsa-miR-190a-3p, hsa-miR-1911-5p, hsa-miR-1913, hsa-miR-192-5p, hsa-miR-193b-3p, hsa-miR-193b-5p, hsa-miR-195-5p, hsa-miR-197-3p, hsa-miR-1972, hsa-miR-1976, hsa-miR-20a-5p, hsa-miR-20b-5p, hsa-miR-21-5p, hsa-miR-215-5p, hsa-miR-218-5p, hsa-miR-224-3p, hsa-miR-2392, hsa-miR-23a-5p, hsa-miR-23b-5p, hsa-miR-24-3p, hsa-miR-25-3p, hsa-miR-2682-3p, hsa-miR-302a-3p,
hsa-miR-302b-3p, hsa-miR-302c-3p, hsa-miR-302d-3p, hsa-miR-302e, hsa-miR-30a-5p, hsa-miR-30b-3p, hsa-miR-3116, hsa-miR-3135b, hsa-miR-3149, hsa-miR-3152-5p, hsa-miR-3153, hsa-miR-3159, hsa-miR-3163, hsa-miR-3180-5p, hsa-miR-3187-3p, hsa-miR-3187-5p, hsa-miR-3188, hsa-miR-32-5p, hsa-miR-324-3p, hsa-miR-328-5p, hsa-miR-329-3p, hsa-miR-331-3p, hsa-miR-335-3p, hsa-miR-3612, hsa-miR-3613-3p,
hsa-miR-362-3p, hsa-miR-363-3p, hsa-miR-363-5p, hsa-miR-3652, hsa-miR-3658, hsa-miR-3663-5p, hsa-miR-367-3p, hsa-miR-3674, hsa-miR-3688-3p, hsa-miR-3689a-3p, hsa-miR-3689b-3p, hsa-miR-3689c, hsa-miR-3689d, hsa-miR-372-3p, hsa-miR-373-3p, hsa-miR-377-5p, hsa-miR-378a-5p, hsa-miR-3912-3p, hsa-miR-3924, hsa-miR-3925-5p, hsa-miR-3940-5p, hsa-miR-3941, hsa-miR-3978, hsa-miR-424-5p, hsa-miR-4253,
hsa-miR-4255, hsa-miR-4279, hsa-miR-4284, hsa-miR-4286, hsa-miR-4292, hsa-miR-4303, hsa-miR-4420, hsa-miR-4422, hsa-miR-4427, hsa-miR-4430, hsa-miR-4435, hsa-miR-4443, hsa-miR-4455, hsa-miR-4481, hsa-miR-4485-5p, hsa-miR-4505, hsa-miR-4507, hsa-miR-452-3p, hsa-miR-455-3p, hsa-miR-4639-5p, hsa-miR-4640-5p, hsa-miR-4650-5p, hsa-miR-4651, hsa-miR-4682, hsa-miR-4686,
hsa-miR-4694-3p, hsa-miR-4697-3p, hsa-miR-4701-5p, hsa-miR-4704-5p, hsa-miR-4712-5p, hsa-miR-4716-5p, hsa-miR-4722-3p, hsa-miR-4726-5p, hsa-miR-4728-3p, hsa-miR-4728-5p, hsa-miR-4732-5p, hsa-miR-4735-5p, hsa-miR-4738-5p, hsa-miR-4740-3p, hsa-miR-4745-5p, hsa-miR-4746-3p, hsa-miR-4755-3p, hsa-miR-4757-5p, hsa-miR-4758-5p, hsa-miR-4762-3p, hsa-miR-4766-5p, hsa-miR-4772-3p, hsa-miR-4775, hsa-miR-4779, hsa-miR-4781-3p,
hsa-miR-4789-5p, hsa-miR-4793-5p, hsa-miR-4794, hsa-miR-483-5p, hsa-miR-484, hsa-miR-490-3p, hsa-miR-497-5p, hsa-miR-5007-3p, hsa-miR-501-5p, hsa-miR-5011-5p, hsa-miR-504-3p, hsa-miR-5087, hsa-miR-511-3p, hsa-miR-512-3p, hsa-miR-516a-5p, hsa-miR-5189-3p, hsa-miR-5189-5p, hsa-miR-5195-3p, hsa-miR-5196-3p, hsa-miR-519d-3p, hsa-miR-520a-3p, hsa-miR-520b-3p, hsa-miR-520c-3p, hsa-miR-520d-3p, hsa-miR-520d-5p,
hsa-miR-520e-3p, hsa-miR-520f-3p, hsa-miR-522-3p, hsa-miR-524-5p, hsa-miR-526b-3p, hsa-miR-548a-5p, hsa-miR-548ab, hsa-miR-548ac, hsa-miR-548ad-5p, hsa-miR-548ae-3p, hsa-miR-548ae-5p, hsa-miR-548ah-3p, hsa-miR-548aj-3p, hsa-miR-548ak, hsa-miR-548am-3p, hsa-miR-548am-5p, hsa-miR-548ap-5p, hsa-miR-548aq-3p, hsa-miR-548aq-5p, hsa-miR-548ar-5p, hsa-miR-548as-5p, hsa-miR-548at-3p, hsa-miR-548au-5p, hsa-miR-548av-5p, hsa-miR-548ay-3p,
hsa-miR-548ay-5p, hsa-miR-548b-5p, hsa-miR-548bb-3p, hsa-miR-548bb-5p, hsa-miR-548c-3p, hsa-miR-548c-5p, hsa-miR-548d-3p, hsa-miR-548d-5p, hsa-miR-548h-3p, hsa-miR-548h-5p, hsa-miR-548i, hsa-miR-548j-3p, hsa-miR-548j-5p, hsa-miR-548k, hsa-miR-548l, hsa-miR-548o-5p, hsa-miR-548s, hsa-miR-548w, hsa-miR-548x-3p, hsa-miR-548y, hsa-miR-548z, hsa-miR-559, hsa-miR-568, hsa-miR-5787, hsa-miR-583,
hsa-miR-587, hsa-miR-588, hsa-miR-590-3p, hsa-miR-603, hsa-miR-605-5p, hsa-miR-6069, hsa-miR-6072, hsa-miR-6076, hsa-miR-608, hsa-miR-6083, hsa-miR-6086, hsa-miR-6089, hsa-miR-612, hsa-miR-6131, hsa-miR-615-3p, hsa-miR-624-5p, hsa-miR-635, hsa-miR-637, hsa-miR-650, hsa-miR-6508-3p, hsa-miR-651-5p, hsa-miR-6515-5p, hsa-miR-6516-5p, hsa-miR-653-3p, hsa-miR-660-3p,
hsa-miR-661, hsa-miR-664a-3p, hsa-miR-664a-5p, hsa-miR-6721-5p, hsa-miR-6727-3p, hsa-miR-6731-5p, hsa-miR-6733-5p, hsa-miR-6739-5p, hsa-miR-6744-3p, hsa-miR-6745, hsa-miR-6747-3p, hsa-miR-6752-5p, hsa-miR-6756-5p, hsa-miR-6758-5p, hsa-miR-6765-3p, hsa-miR-6766-5p, hsa-miR-6768-5p, hsa-miR-6774-5p, hsa-miR-6778-3p, hsa-miR-6778-5p, hsa-miR-6779-5p, hsa-miR-6780a-5p, hsa-miR-6780b-3p, hsa-miR-6781-3p, hsa-miR-6783-5p,
hsa-miR-6785-5p, hsa-miR-6790-3p, hsa-miR-6791-5p, hsa-miR-6795-5p, hsa-miR-6797-3p, hsa-miR-6799-5p, hsa-miR-6805-5p, hsa-miR-6807-5p, hsa-miR-6809-5p, hsa-miR-6815-3p, hsa-miR-6821-3p, hsa-miR-6822-3p, hsa-miR-6832-5p, hsa-miR-6836-3p, hsa-miR-6838-5p, hsa-miR-6839-3p, hsa-miR-6842-5p, hsa-miR-6843-3p, hsa-miR-6848-3p, hsa-miR-6851-5p, hsa-miR-6852-5p, hsa-miR-6856-5p, hsa-miR-6860, hsa-miR-6862-5p, hsa-miR-6867-5p,
hsa-miR-6872-3p, hsa-miR-6880-5p, hsa-miR-6883-5p, hsa-miR-6885-5p, hsa-miR-6886-3p, hsa-miR-6887-5p, hsa-miR-6890-3p, hsa-miR-6891-3p, hsa-miR-7106-5p, hsa-miR-7107-5p, hsa-miR-7109-5p, hsa-miR-7110-5p, hsa-miR-744-5p, hsa-miR-760, hsa-miR-770-5p, hsa-miR-7847-3p, hsa-miR-7851-3p, hsa-miR-8054, hsa-miR-8057, hsa-miR-8085, hsa-miR-8485, hsa-miR-92a-3p, hsa-miR-92b-3p, hsa-miR-93-5p, hsa-miR-938,
hsa-miR-939-3p
